Organism: Mus musculus
Source: miEAA, GO Annotations indirect mature

microRNAs (2):
mmu-miR-224-5p mmu-miR-125b-2-3p

microRNA set: maintenance of animal organ identity (GO:0048496)
